Superior_cervical_ganglion (part 2 of 2)
Homo sapiens, Enrichr library Jensen TISSUES

Set type: genes or proteins expressed in a tissue or cell type
Resource: http://tissues.jensenlab.org/

Genes, continued:
MRPL11, MRPL12, MRPL14, MRPL18, MRPL19, MRPL2, MRPL23, MRPL24, MRPL28, MRPL33, MRPL35, MRPL40, MRPL41, MRPL45, MRPL47, MRPL48, MRPL50, MRPL52, MRPL57, MRPL9, MRPS10, MRPS11, MRPS15, MRPS18A, MRPS18B,
MRPS23, MRPS25, MRPS26, MRPS27, MRPS33, MRPS5, MSANTD3-TMEFF1, MSH2, MSH3, MSH5, MSI1, MSL1, MSL2, MSL3, MSN, MSRB1, MST1, MSTN, MSX2, MT-ND6, MT3, MT4, MTARC1, MTARC2, MTCH1,
MTCH2, MTDH, MTERF3, MTHFD1, MTHFD2, MTHFR, MTHFS, MTIF3, MTM1, MTMR6, MTOR, MTPN, MTR, MTREX, MTRFR, MTSS1, MTSS2, MTUS1, MUC19, MUC3A, MUS81, MUTYH, MVP, MXI1, MXRA7,
MXRA8, MYBL2, MYC, MYCBP, MYCBP2, MYCBPAP, MYD88, MYDGF, MYF5, MYG1, MYH1, MYH10, MYH14, MYH4, MYH7B, MYH9, MYL10, MYL12A, MYL12B, MYL6, MYL6B, MYL9, MYLK, MYLK3, MYNN,
MYO10, MYO15A, MYO18B, MYO1D, MYO1F, MYO5A, MYO5B, MYO7B, MYO9A, MYO9B, MYOZ2, MYRIP, MYT1, MZB1, N4BP2L2, NAA10, NAA16, NAA50, NAAA, NAALADL2, NACC1, NADK2, NAGK, NAMPT, NAMPTP1,
NANS, NAP1L1, NAP1L2, NAP1L4, NAPA, NAPG, NAPRT, NARF, NARS1, NARS2, NAT1, NAT10, NAT16, NAT9, NBEA, NBEAL1, NBL1, NBN, NBR1, NCAPD3, NCAPG, NCAPG2, NCBP2, NCK2, NCKAP1,
NCKAP1L, NCKIPSD, NCLN, NCOA1, NCOA3, NCOA4, NCOA7, NCOR2, NCSTN, NDE1, NDEL1, NDFIP1, NDRG1, NDRG2, NDRG3, NDST1, NDUFA1, NDUFA11, NDUFA12, NDUFA6, NDUFA9, NDUFAF3, NDUFAF5, NDUFB1, NDUFB10,
NDUFB11, NDUFB2, NDUFB4, NDUFB5, NDUFB8, NDUFB9, NDUFC1, NDUFC2, NDUFS2, NDUFS3, NDUFS4, NDUFS5, NDUFS6, NDUFV1, NDUFV2, NEBL, NECAB1, NECAB3, NECTIN2, NEDD1, NEDD8, NEFH, NEFM, NEIL1, NEK3,
NEK7, NELL2, NES, NET1, NEXN, NF2, NFAM1, NFATC4, NFE2L1, NFE2L2, NFIB, NFIC, NFKBIA, NFU1, NFYB, NFYC, NGFR, NGLY1, NGRN, NHERF1, NHP2, NIBAN2, NIFK, NIN, NINL,
NIPA2, NIPAL1, NIPAL2, NIPAL3, NIPSNAP1, NIPSNAP3B, NISCH, NIT1, NKAIN4, NKAP, NKIRAS2, NKTR, NLGN1, NLRX1, NMB, NME1-NME2, NME4, NME7, NMNAT2, NMRK1, NNAT, NNMT, NOAZFP, NOB1, NOL10,
NOL3, NOL4L, NOL6, NOL7, NOL9, NOLC1, NOM1, NOMO1, NONO, NOP10, NOP2, NOP53, NOP56, NOSIP, NOTCH2NLA, NOTCH3, NOTCH4, NPAS3, NPC2, NPEPPS, NPHP3, NPIPB3, NPIPB7, NPLOC4, NPM1,
NPPA, NPR1, NPR2, NPRL2, NPTN, NPTX1, NR2C1, NR2C2, NR2F1, NR2F2, NR3C1, NR4A2, NRBP2, NRDC, NRG2, NRGN, NRIP1, NRIP2, NRK, NRN1, NRSN2, NSA2, NSF, NSFL1C, NSMCE4A,
NSRP1, NT5C, NT5C1B, NT5C2, NT5C3B, NT5E, NTAN1, NUBP2, NUBPL, NUCB1, NUCB2, NUCKS1, NUCLEOLIN, NUDCD1, NUDT1, NUDT11, NUDT12, NUDT3, NUDT4, NUF2, NUMB, NUMBL, NUP210L, NUP43, NUP50,
NUP93, NUPR1, NUTM2F, NXF1, NXN, NXPE1, NXPH3, NXPH4, NYAP2, OAS3, OAT, OAZ1, OCA2, OCIAD1, OCSTAMP, OFD1, OGA, OGFR, OGN, OGT, OLA1, OLFM4, OMD, ONECUT2, OPTN,
OR10G7, OR1E1, OR52K1, OR5T3, OR7A10, OR8J3, ORAI3, ORC4, OS9, OSBP, OSBPL1A, OSBPL8, OTC, OTOF, OTUD4, OTUD6B, OVOL2, OXA1L, OXCT1, OXTR, P2RX2, P2RY6, P4HA1, P4HB, P4HTM,
PA2G4, PAAF1, PACS1, PACSIN2, PADI1, PAGE3, PAH, PAIP1, PAK1IP1, PAK3, PAK4, PALS1, PAM, PAM16, PAN3, PANK2, PAPOLA, PAPPA2, PAPSS1, PAQR4, PAQR6, PARG, PARK7, PARL, PARP1,
PARP10, PARP4, PARP8, PATJ, PAXBP1, PBX2, PBXIP1, PCBP1, PCBP2, PCBP4, PCDH10, PCDH11X, PCDH12, PCDHGC4, PCF11, PCGF3, PCID2, PCK1, PCLAF, PCM1, PCMT1, PCNA, PCNP, PCNX4, PCP4,
PDAP1, PDCD10, PDCD4, PDCD6, PDCD6IP, PDCL, PDCL2, PDCL3, PDE12, PDE4B, PDE5A, PDE6C, PDGFC, PDGFRA, PDHB, PDIA3, PDIA4, PDIA5, PDIA6, PDLIM1, PDLIM4, PDLIM5, PDXDC1, PDXK, PDZD9,
PDZRN3, PEA15, PEBP1, PEG10, PEG3, PELI1, PELP1, PEPD, PER1, PER2, PER3, PEX12, PEX5, PF4V1, PFDN4, PFDN5, PFKFB3, PFKFB4, PFKL, PFKM, PFN2, PGAM1, PGAM4, PGAP2, PGBD2,
PGK1, PGLS, PGLYRP4, PGM2, PGRMC1, PGRMC2, PHACTR1, PHB1, PHB2, PHF1, PHF10, PHF11, PHF20, PHF20L1, PHF3, PHF6, PHIP, PHKA2, PHKB, PHLDA1, PHLDB2, PHYHIP, PI4KB, PIANP, PIAS1,
PICALM, PID1, PIEZO2, PIGC, PIGK, PIGO, PIGP, PIGR, PIGT, PIGV, PIK3C2A, PIK3CB, PIK3IP1, PIK3R1, PIK3R4, PILRB, PIM2, PIN4, PIP, PIP4K2B, PIP4K2C, PIP5K1A, PIPOX, PITHD1, PITPNA,
PITPNB, PITPNC1, PITPNM1, PITPNM2, PITX2, PIWIL1, PIWIL4, PJA1, PJA2, PJVK, PKD2, PKD2L2, PKHD1L1, PKIA, PKIG, PKLR, PKM, PLA2G2C, PLA2G5, PLAAT4, PLAT, PLAUR, PLBD1, PLCB1, PLCD1,
PLCD3, PLCE1, PLCG2, PLCL2, PLCXD1, PLD2, PLEC, PLEK2, PLEKHA2, PLEKHA7, PLEKHB1, PLEKHB2, PLEKHG5, PLEKHG6, PLEKHH2, PLEKHJ1, PLEKHM1, PLEKHM2, PLEKHO1, PLEKHO2, PLIN3, PLK3, PLOD1, PLOD3, PLP1,
PLP2, PLPBP, PLPP1, PLPP3, PLPP7, PLPPR2, PLPPR5, PLS1, PLS3, PLSCR1, PLTP, PLXNA2, PMF1, PMP2, PMP22, PMPCB, PNISR, PNKD, PNO1, PNPLA6, PNPO, PNPT1, PNRC1, PNRC2, POC1B,
POFUT3, POGZ, POLB, POLD1, POLDIP3, POLE3, POLG, POLL, POLR2A, POLR2B, POLR2F, POLR2G, POLR2H, POLR2J, POLR2J3, POLR2K, POLR2L, POLR3H, POLR3K, POM121, POM121C, POMP, PON2, POTEF, POU1F1,
POU3F2, POU6F2, PP2D1, PPA1, PPA2, PPARA, PPARGC1A, PPCS, PPHLN1, PPIC, PPIG, PPIH, PPIL3, PPIL4, PPIP5K2, PPM1A, PPM1B, PPM1K, PPME1, PPP1CB, PPP1CC, PPP1R11, PPP1R13B, PPP1R14A, PPP1R3B,
PPP1R8, PPP1R9A, PPP2CB, PPP2R1A, PPP2R3A, PPP2R5A, PPP2R5B, PPP2R5D, PPP3CA, PPP3CB, PPP4R1, PPP4R3A, PPP4R3B, PPP6C, PPP6R1, PPP6R2, PPP6R3, PPRC1, PPT1, PPT2, PRADC1, PRAF2, PRAM1, PRCC, PRCP,
PRDM1, PRDM11, PRDM14, PRDM15, PRDM4, PRDM9, PRDX1, PRDX2, PRDX3, PRDX6, PRELID1, PRELID3B, PRELP, PREPL, PRG4, PRICKLE1, PRICKLE2, PRICKLE4, PRKACA, PRKACB, PRKACG, PRKAG1, PRKAR1A, PRKAR1B, PRKAR2A,
PRKCB, PRKCI, PRKCQ, PRKG1, PRKG2, PRMT1, PRMT5, PRMT9, PRNP, PRODH, PROSER2, PRPF19, PRPF3, PRPF38A, PRPF39, PRPF6, PRPH, PRPS1L1, PRPSAP1, PRR12, PRR13, PRR14, PRR4, PRR7, PRRT3,
PRRX1, PRRX2, PRSS12, PRSS22, PRSS23, PRSS48, PRSS54, PRTFDC1, PRUNE1, PRX, PRXL2B, PSAP, PSD4, PSENEN, PSG1, PSG11, PSIP1, PSMA1, PSMA4, PSMA5, PSMA7, PSMB1, PSMB2, PSMB3, PSMB4,
PSMB6, PSMB7, PSMC1, PSMC2, PSMC3, PSMC4, PSMC5, PSMC6, PSMD1, PSMD10, PSMD11, PSMD13, PSMD2, PSMD3, PSMD4, PSMD5, PSME1, PSME2, PSMF1, PSMG1, PSPH, PSTK, PTBP1, PTBP2, PTBP3,
PTCHD3, PTDSS1, PTGR1, PTK2, PTOV1, PTP4A1, PTP4A2, PTPN11, PTPN12, PTPN13, PTPN18, PTPN2, PTPN6, PTPN7, PTPRA, PTRH2, PTRHD1, PTS, PTTG1IP, PUF60, PUM1, PUM2, PURA, PUS7, PVR,
PYCR1, PYGO1, PYHIN1, PYM1, Q9UHT3, QARS, QKI, QNG1, QPCT, QRICH1, QSOX1, R3HCC1, R3HDM1, R3HDM2, R3HDM4, RAB10, RAB11A, RAB11FIP3, RAB11FIP5, RAB13, RAB1A, RAB1B, RAB23, RAB27A, RAB27B,
RAB2B, RAB31, RAB33B, RAB35, RAB3A, RAB3GAP1, RAB3GAP2, RAB3IL1, RAB40B, RAB4A, RAB4BP, RAB5A, RAB5C, RAB6A, RAB6B, RAB6C, RAB8A, RABGAP1, RABGAP1L, RABL3, RABL6, RAC1, RACK1, RAD17, RAD21,
RAD21L1, RAD23B, RAD51AP1, RAD9A, RAF1, RAG2, RALB, RALBP1, RALGAPA1, RALGDS, RALGPS2, RAMP1, RANBP6, RANBP9, RANGAP1, RAP1A, RAP1GAP2, RAP1GDS1, RAP2C, RAPGEF3, RARRES2, RARS2, RASA1, RASA4, RASAL3,
RASEF, RASGRP2, RASSF2, RAX2, RBBP6, RBBP8, RBBP8NL, RBFOX2, RBIS, RBM17, RBM25, RBM26, RBM3, RBM34, RBM38, RBM39, RBM42, RBM48, RBM5, RBM6, RBM7, RBM8A, RBMS1, RBMS3, RBMX2,
RBMXL3, RBPJ, RCAN1, RCBTB1, RCC1L, RCHY1, RCN1, RCN2, RCOR1, RCOR2, RCOR3, RCSD1, RDH11, REC114, RECQL, REEP1, REEP3, REEP5, REG3G, RELA, RELN, REM1, REPIN1, RERE, RERG,
RESF1, REST, RETREG2, RETREG3, RETSAT, REV1, REXO2, RFK, RFPL1, RFPL3, RFTN1, RFTN2, RFX5, RGCC, RGL1, RGPD3, RGPD5, RGPD6, RGPD8, RGR, RGS1, RGS18, RGS2, RGS22, RGS3,
RGS5, RGS6, RHBDD3, RHCE, RHD, RHEB, RHNO1, RHO, RHOA, RHOB, RHOBTB3, RHOC, RHOQ, RHOT1, RIBC1, RICTOR, RIGI, RIMBP2, RIMS1, RIN1, RING1, RINT1, RIOX2, RIPK2, RIPOR1,
RIPOR3, RIPPLY3, RLN2, RMDN2, RMDN3, RNASE1, RNASEH1, RNASEK-C17orf49, RND2, RNF10, RNF103, RNF11, RNF114, RNF115, RNF122, RNF125, RNF126, RNF13, RNF135, RNF19B, RNF31, RNF32, RNF38, RNF4, RNF44,
RNF5, RNF7, RNH1, RNPEPL1, RNPS1, RO60, ROCK1, ROGDI, ROMO1, ROR2, RP2, RPA1, RPA3, RPE, RPF2, RPGR, RPGRIP1, RPL10, RPL10A, RPL11, RPL14, RPL15, RPL17-C18orf32, RPL18, RPL18A,
RPL19, RPL21, RPL22, RPL23, RPL24, RPL26L1, RPL27, RPL27A, RPL28, RPL30, RPL32, RPL34, RPL35, RPL35A, RPL36A, RPL36AL, RPL37, RPL37A, RPL38, RPL39, RPL4, RPL41, RPL5, RPL6, RPL7,
RPL8, RPL9, RPLP0, RPLP1, RPLP2, RPN2, RPP30, RPP38, RPRD2, RPS10, RPS11, RPS13, RPS14, RPS15, RPS15A, RPS16, RPS17, RPS18, RPS19, RPS19BP1, RPS20, RPS21, RPS23, RPS24, RPS25,
RPS26, RPS27A, RPS27L, RPS28, RPS29, RPS3, RPS3A, RPS4X, RPS5, RPS6, RPS6KA1, RPS7, RPS8, RPS9, RPUSD3, RRBP1, RRN3, RRP1, RRP8, RRS1, RSAD1, RSF1, RSL1D1, RSL24D1, RSPH1,
RSPH10B2, RSPH4A, RSPH6A, RSPO2, RSRC2, RSRP1, RSU1, RTBDN, RTCB, RTKN, RTL6, RTN1, RTN3, RTN4, RUFY1, RUFY3, RUSC1, RUSC2, RUVBL1, RWDD1, RWDD3, RXRA, RXRB, RYK, S100A10,
S100A11, S100A13, S100A4, S100A5, S100B, SAA1, SACK1A, SACK1B, SACM1L, SAE1, SAFB, SAFB2, SALL2, SAMD10, SAMD11, SAMD14, SAMD9, SAMM50, SANBR, SAP18, SAPCD1, SAR1A, SAR1B, SARAF, SARNP,
SARS1, SART1, SART3, SASH3, SAT1, SATB1, SATL1, SBF2, SBNO1, SBNO2, SBSPON, SC5D, SCAF1, SCAF11, SCAMP2, SCAMP3, SCAND3, SCD, SCD5, SCFD1, SCGB1C1, SCLT1, SCN10A, SCN1B, SCN3B,
SCN9A, SCNM1, SCNN1A, SCO2, SCOC, SCP2, SCPEP1, SCRN1, SCRN3, SCYL2, SDCBP, SDF4, SDHAF1, SDHAF3, SDHAF4, SDHB, SDHC, SDHD, SEC11A, SEC11C, SEC13, SEC14L1, SEC16B, SEC23A, SEC24A,
SEC24D, SEC31A, SEC61B, SEC61G, SEC62, SEC63, SECISBP2, SECISBP2L, SEL1L, SELENOF, SELENOK, SELENOT, SELENOW, SEMA3F, SEMA3G, SEMA4A, SEMA4C, SEMA6A, SENP6, SEPHS2, SEPTIN11, SEPTIN2, SEPTIN5, SEPTIN7, SEPTIN9,
SERBP1, SERF1A, SERF1B, SERGEF, SERHL2, SERINC1, SERINC3, SERP1, SERP2, SERPINB12, SERPINB6, SERPINE2, SERPINF1, SERPING1, SERPINI1, SERTAD1, SESN1, SET, SETD2, SETD3, SETD5, SETD9, SETDB1, SF3A1, SF3A3,
SF3B1, SF3B3, SF3B5, SF3B6, SFPQ, SFRP2, SFRP4, SFRP5, SFSWAP, SFXN3, SFXN5, SGIP1, SGK1, SGK2, SGSM2, SGSM3, SH2B2, SH2B3, SH2D3A, SH2D4A, SH3BGRL, SH3BGRL3, SH3BP5, SH3GL1, SH3GLB1,
SH3PXD2A, SH3RF2, SHANK2, SHARPIN, SHCBP1L, SHFL, SHISA3, SHISA4, SHISA5, SHISAL2B, SHKBP1, SHLD2, SHOC2, SIAH1, SIGLEC15, SIGLEC5, SIGMAR1, SINHCAF, SIPA1L1, SIPA1L2, SIRT2, SIRT3, SIRT4, SIX3, SKA2,
SKAP2, SKIC8, SKP1, SLAMF7, SLC10A1, SLC10A7, SLC11A2, SLC12A1, SLC12A2, SLC12A5, SLC12A7, SLC15A1, SLC15A4, SLC16A7, SLC17A8, SLC17A9, SLC1A5, SLC22A14, SLC22A7, SLC22A9, SLC24A4, SLC25A13, SLC25A18, SLC25A20, SLC25A22,
SLC25A3, SLC25A31, SLC25A36, SLC25A4, SLC25A44, SLC25A47, SLC25A5, SLC25A51, SLC25A6, SLC26A10P, SLC26A2, SLC26A7, SLC26A9, SLC28A1, SLC29A3, SLC2A1, SLC2A3, SLC30A6, SLC30A8, SLC30A9, SLC34A2, SLC35A2, SLC35B1, SLC35D2, SLC37A3,
SLC38A10, SLC38A11, SLC38A2, SLC39A1, SLC39A10, SLC39A11, SLC39A13, SLC39A4, SLC39A6, SLC3A2, SLC40A1, SLC43A3, SLC44A1, SLC44A3, SLC47A1, SLC49A4, SLC4A1, SLC4A1AP, SLC4A4, SLC4A7, SLC50A1, SLC5A12, SLC66A2, SLC6A1, SLC6A17,
SLC71A2, SLC7A1, SLC7A6, SLC7A8, SLC8B1, SLC9A7, SLCO1A2, SLCO2A1, SLCO4C1, SLCO6A1, SLF1, SLF2, SLIRP, SLIT2, SLPI, SLTM, SMAD2, SMAD3, SMAD6, SMAGP, SMAP2, SMARCA2, SMARCA5, SMARCC2, SMARCD1,
SMARCE1, SMC1A, SMC5, SMG1, SMG5, SMN1, SMOX, SMPD4, SMS, SMTNL2, SMYD2, SNAP23, SNAP25, SNAPC5, SNAPIN, SNCA, SND1, SNF8, SNHG32, SNRK, SNRNP200, SNRNP27, SNRNP48, SNRNP70, SNRPA,
SNRPA1, SNRPB, SNRPB2, SNRPC, SNRPD1, SNRPD2, SNRPD3, SNRPF, SNRPG, SNTA1, SNU13, SNUPN, SNW1, SNX1, SNX10, SNX13, SNX17, SNX19, SNX2, SNX22, SNX25, SNX27, SNX32, SNX4, SOAT1,
SOCS3, SOD1, SON, SORBS1, SORBS2, SORBS3, SORL1, SOX10, SOX13, SP3, SP8, SPACA9, SPAG16, SPAG17, SPAG7, SPAG8, SPAG9, SPANXB1, SPANXD, SPARC, SPARCL1, SPATA16, SPATA18, SPATA20, SPATA2L,
SPATA31A1, SPATA31G1, SPATA7, SPATA9, SPC25, SPDYA, SPEN, SPG11, SPG21, SPG7, SPIDR, SPINK4, SPINT2, SPMIP4, SPMIP5, SPNS1, SPOCK3, SPON2, SPOP, SPP1, SPPL2A, SPRED1, SPRY1, SPRY2, SPRY4,
SPTAN1, SPTBN1, SPTBN4, SPTLC1, SPTLC3, SPTSSA, SQSTM1, SRCAP, SRD5A3, SREBF2, SREK1, SREK1IP1, SRFBP1, SRGN, SRL, SRM, SRP14, SRP19, SRP68, SRP72, SRP9, SRPK2, SRPK3, SRR, SRRD,
SRRM1, SRRM2, SRRT, SRSF1, SRSF11, SRSF2, SRSF3, SRSF4, SRSF5, SRSF9, SS18, SSB, SSBP2, SSH1, SSR1, SSR2, SSR4, SSRP1, SSX1, SSX4, ST13, ST14, ST20, ST3GAL4, ST3GAL5,
ST6GAL1, ST6GALNAC2, ST8SIA6, STAB2, STAG2, STAMBP, STARD3NL, STARD7, STAT3, STAT5B, STAU1, STEAP3, STEAP4, STEEP1, STIL, STIP1, STK3, STK32B, STK4, STK40, STMN2, STOM, STOX1, STRA13, STRAP,
STX10, STX12, STX17, STX19, STX5, STXBP1, STXBP3, SUB1, SUCLG2, SUCO, SUDS3, SUGCT, SUGP2, SUGT1, SULF1, SULT1C3, SULT4A1, SUMF2, SUMO1, SUMO4, SUN1, SUN2, SUPT16H, SUPT20H, SUPT5H,
SUPV3L1, SUSD5, SUSD6, SUZ12, SV2A, SYCN, SYCP3, SYF2, SYN1, SYNE2, SYNGR1, SYNJ2BP, SYNPO, SYPL1, SYT13, SYT14, SYT4, SYVN1, SZRD1, TAB2, TACC1, TAF11, TAF13, TAF15, TAF2,
TAF6, TAF7, TAF9, TAFA4, TAGLN, TAGLN3, TAMALIN, TANK, TAOK1, TAP1, TARBP1, TARS2, TARS3, TASOR, TASP1, TATDN1, TATDN2, TAX1BP1, TBC1D10A, TBC1D14, TBC1D2, TBC1D22B, TBC1D4, TBC1D5, TBC1D8,
TBC1D8B, TBC1D9B, TBCB, TBK1, TBKBP1, TBL1XR1, TBL2, TBX21, TBX3, TCEA1, TCEAL1, TCEAL3, TCEAL4, TCEAL9, TCEANC2, TCF20, TCF25, TCF3, TCF4, TCF7L1, TCIM, TCP1, TCTN3, TDRD9, TEAD3,
TECPR1, TECRL, TEDC1, TEK, TENT4A, TEPSIN, TERF1, TERF2, TERF2IP, TERT, TES, TESPA1, TET2, TET3, TEX2, TEX261, TEX35, TEX36, TFAP2A, TFAP4, TFDP1, TFDP2, TFE3, TFEB, TFEC,
TFF1, TFPI, TFRC, TGFA, TGFBR2, TGFBR3, TGM7, TGOLN2, THAP12, THAP4, THAP7, THOC2, THOC7, THY1, TICAM2, TIGD4, TIGD5, TIGD6, TIGD7, TIMM13, TIMM17A, TIMM21, TIMM22, TIMM23B, TIMM44,
TIMM8A, TIMM8B, TIMM9, TIMMDC1, TIMP1, TIMP2, TIMP3, TINF2, TIPE3, TIRAP, TJP1, TK2, TKT, TLCD3B, TLE1, TLE2, TLE5, TLK1, TLK2, TLL1, TLN1, TM2D1, TM2D3, TM4SF1, TM6SF2,
TM9SF2, TM9SF3, TM9SF4, TMA16, TMA7, TMBIM6, TMC6, TMED1, TMED10, TMED2, TMED9, TMEM109, TMEM115, TMEM117, TMEM123, TMEM126B, TMEM128, TMEM130, TMEM131, TMEM134, TMEM140, TMEM147, TMEM14B, TMEM150A, TMEM161B,
TMEM163, TMEM165, TMEM176A, TMEM18, TMEM183A, TMEM184C, TMEM196, TMEM203, TMEM209, TMEM214, TMEM222, TMEM230, TMEM243, TMEM25, TMEM254, TMEM263, TMEM43, TMEM44, TMEM50B, TMEM53, TMEM59, TMEM59L, TMEM63B, TMEM68, TMEM70,
TMEM80, TMEM92, TMEM9B, TMF1, TMIE, TMPRSS11A, TMPRSS15, TMPRSS4, TMSB10, TMSB4X, TMSB4Y, TMT1A, TMTC1, TMTC3, TMUB1, TMX3, TMX4, TNFAIP6, TNFRSF10B, TNFRSF10C, TNFRSF12A, TNFRSF9, TNFSF15, TNIK, TNIP2,
TNKS, TNKS2, TNNT2, TNPO1, TNPO2, TNPO3, TNRC6A, TNS1, TNS3, TOB1, TOLLIP, TOMM20, TOMM34, TOMM40, TOMM7, TOMM70, TOP1, TOPORS, TOR1AIP2, TOR3A, TP53BP2, TP53I11, TPD52, TPD52L2, TPI1,
TPM2, TPM4, TPMT, TPP1, TPR, TPRKB, TPRN, TPT1, TRA2B, TRAK2, TRAM1, TRAPPC12, TRAPPC14, TRAPPC2, TRAPPC2L, TRAPPC3, TRAPPC4, TRAPPC8, TRAT1, TRIAP1, TRIM13, TRIM14, TRIM16, TRIM16L, TRIM22,
TRIM27, TRIM28, TRIM33, TRIM38, TRIM44, TRIM49, TRIM5, TRIM51, TRIM58, TRIM6, TRIM63, TRIM7, TRIM8, TRIOBP, TRIP6, TRIR, TRMT11, TRMT61A, TRO, TRPC3, TRPS1, TRPT1, TRPV6, TRUB1, TSC1,
TSC2, TSC22D1, TSC22D3, TSC22D4, TSEN15, TSEN34, TSFM, TSG101, TSHZ2, TSKU, TSLIG2, TSLIG3A, TSNAX, TSPAN12, TSPAN13, TSPAN2, TSPAN3, TSPAN5, TSPOAP1, TSPY10, TSPYL1, TSPYL2, TSPYL4, TSPYL5, TSR1,
TSR3, TTBK1, TTBK2, TTC14, TTC19, TTC23, TTC3, TTF2, TTI1, TTN, TTR, TTYH2, TUB, TUBA1A, TUBA4A, TUBB, TUBB6, TUBD1, TUBE1, TUSC2, TUT1, TUT4, TWF2, TWIST1, TXN,
TXN2, TXNDC11, TXNDC17, TXNIP, TXNL4A, TXNL4B, TXNRD1, TYK2, TYRO3, TYROBP, TYW5, U2AF2, UAP1, UBA1, UBA2, UBA5, UBA52, UBA6, UBAP1, UBAP2L, UBB, UBC, UBE2A, UBE2B, UBE2C,
UBE2D1, UBE2D3, UBE2D4, UBE2E1, UBE2E2, UBE2F, UBE2G1, UBE2L6, UBE2N, UBE2O, UBE2Q1, UBE2Q2, UBE2V1, UBE2V2, UBE2Z, UBE3A, UBE3D, UBE4A, UBE4B, UBIAD1, UBL3, UBL4A, UBL5, UBN1, UBQLN1,
UBR1, UBR2, UBR3, UBTD1, UBTF, UBXN1, UBXN11, UBXN2B, UBXN4, UCHL1, UCMA, UCP2, UFD1, UFM1, UFSP2, UGGT2, UGP2, UHMK1, ULK4, UNC119, UNC13A, UNC13C, UNC45A, UNC80, UNG,
UPK3B, UQCR10, UQCR11, UQCRB, UQCRC1, UQCRC2, UQCRH, UQCRQ, URI1, URM1, UROD, UROS, USB1, USE1, USP14, USP22, USP24, USP32, USP33, USP34, USP4, USP43, USP47, USP48, USP5,
USP6NL, USP7, USP9X, USPL1, UTP14A, UTP14C, UTP23, UTP6, UTY, UXT, VAMP2, VAMP3, VAMP4, VAPB, VCAM1, VCL, VCP, VCPKMT, VCY1B, VDAC1, VDAC2, VDAC3, VDR, VEGFA, VEZF1,
VGF, VGLL4, VHL, VIM, VIRMA, VOPP1, VPS13A, VPS16, VPS36, VPS37C, VPS39, VPS4A, VPS52, VPS72, VRK3, VSNL1, VTI1A, VWA1, WARS1, WASF1, WASF2, WASF3, WASHC2A, WASHC4, WBP2,
WBP4, WDR1, WDR12, WDR17, WDR41, WDR43, WDR45, WDR45B, WDR47, WDR48, WDR55, WDR6, WDR73, WDR76, WDR77, WDR82, WDR83, WDR83OS, WEE1, WIF1, WIPF1, WIPF2, WIPI2, WIZ, WLS,
WNK2, WNK4, WNT10B, WNT3A, WSB1, WSB2, WTAP, WWC1, WWC2, WWP1, WWTR1, XAGE2, XDH, XKR8, XPC, XPNPEP1, XPNPEP3, XPO1, XPO5, XPO6, XPO7, XPOT, XRCC1, XRCC4, XRCC5,
XRCC6, YARS1, YBX1, YBX3, YEATS4, YIPF1, YIPF2, YIPF5, YIPF6, YJU2B, YLPM1, YME1L1, YS003, YTHDC1, YTHDF1, YWHAB, YWHAE, YWHAH, YWHAQ, YWHAZ, YY1, YY1AP1, ZBED1, ZBED10P, ZBTB16,
ZBTB18, ZBTB20, ZBTB22, ZBTB33, ZBTB39, ZBTB4, ZBTB44, ZBTB9, ZC2HC1A, ZC3H11A, ZC3H14, ZC3H15, ZC3H4, ZC3H6, ZC3H7A, ZC3H7B, ZCCHC24, ZCCHC8, ZCCHC9, ZCRB1, ZDBF2, ZDHHC11, ZDHHC19, ZDHHC5, ZDHHC6,
ZDHHC7, ZDHHC8, ZFAND2B, ZFAND3, ZFAND4, ZFAND5, ZFAND6, ZFC3H1, ZFP36, ZFP36L1, ZFP36L2, ZFP64, ZFP69, ZFR, ZFYVE16, ZFYVE26, ZIC1, ZIC2, ZIM3, ZMAT2, ZMAT3, ZMIZ1, ZMIZ2, ZMYM2, ZMYM3,
ZMYM4, ZMYM5, ZMYM6, ZMYND10, ZMYND11, ZMYND8, ZNF14, ZNF140, ZNF146, ZNF181, ZNF189, ZNF195, ZNF197, ZNF207, ZNF212, ZNF214, ZNF219, ZNF230, ZNF236, ZNF257, ZNF28, ZNF284, ZNF286A, ZNF30, ZNF300,
ZNF32, ZNF326, ZNF329, ZNF331, ZNF337, ZNF35, ZNF354C, ZNF384, ZNF385A, ZNF385B, ZNF385D, ZNF419, ZNF426, ZNF428, ZNF440, ZNF442, ZNF444, ZNF462, ZNF485, ZNF506, ZNF511, ZNF512B, ZNF521, ZNF526, ZNF546,
ZNF547, ZNF551, ZNF554, ZNF562, ZNF563, ZNF565, ZNF573, ZNF574, ZNF579, ZNF581, ZNF584, ZNF585A, ZNF594, ZNF605, ZNF607, ZNF609, ZNF623, ZNF624, ZNF629, ZNF639, ZNF641, ZNF646, ZNF652, ZNF667, ZNF669,
ZNF670, ZNF672, ZNF678, ZNF680, ZNF687, ZNF692, ZNF7, ZNF704, ZNF706, ZNF721, ZNF750, ZNF75A, ZNF75D, ZNF76, ZNF768, ZNF786, ZNF791, ZNF80, ZNF81, ZNF813, ZNF816, ZNF823, ZNF83, ZNF84, ZNF91,
ZNG1F, ZNHIT1, ZNRF2, ZNRF4, ZPR1, ZRANB1, ZRANB2, ZSCAN12, ZSCAN22, ZSCAN29, ZSWIM5, ZSWIM8, ZUP1, ZYG11A, ZYX
